Organism: Sus scrofa
Source: Gene Ontology annotations
Aspect: biological process
Evidence codes: IBA biological aspect of ancestor; IEA electronic annotation

Genes annotated directly (4):
- MLYCD: involved in, IBA; IEA
- NUDT19 (nudix hydrolase 19): involved in, IEA
- NUDT7 (nudix hydrolase 7): involved in, IEA
- NUDT8 (nudix hydrolase 8): involved in, IEA

GO term: malonyl-CoA catabolic process
The chemical reactions and pathways resulting in the breakdown of malonyl-CoA, the S-malonyl derivative of coenzyme A.
Identifier: GO:2001294
Synonyms: malonyl-CoA breakdown; malonyl-CoA catabolism; malonyl-CoA degradation
Parent terms: is a sulfur compound catabolic process; is a purine-containing compound catabolic process; is a nucleoside phosphate catabolic process; is a malonyl-CoA metabolic process
